Organism: Xenopus tropicalis
Source: Gene Ontology annotations
Aspect: cellular component
Evidence codes: IEA electronic annotation

Genes annotated directly (2):
- taf6 (TATA-box binding protein associated factor 6): part of, IEA
- taf6l (TATA-box binding protein associated factor 6 like): part of, IEA

GO term: SLIK (SAGA-like) complex
A SAGA-type histone acetyltransferase complex that contains a smaller form of Spt7 (lacking the SPT8 binding region) than the fungal SAGA complex, and consequently lacks Spt8. The complex is involved in the yeast retrograde response pathway, which is important for gene expression changes during mitochondrial dysfunction.
Identifier: GO:0046695
Synonyms: SAGA (alt) complex; SALSA complex; SLIK/SALSA complex
Parent terms: is a SAGA-type complex
